Disease: spinal muscular atrophy, type II
Species: Homo sapiens
Database: GenCC gene-disease validity submissions
Identifier: MONDO:0009673

Genes (1):
- SMN1 (survival of motor neuron 1, telomeric): strong (autosomal recessive, Genomics England PanelApp); supportive (autosomal recessive, Orphanet) PMID:20301526
